Disease: acute biphenotypic leukemia
Species: Drosophila melanogaster
Database: Alliance of Genome Resources disease annotations
Description: An acute leukemia that is characterized by the occurrence of more than one type of leukemia at the same time resulting from either the occurrence of blasts which coexpress myeloid and T or B lineage antigens or concurrent B and T lineage antigens.
Identifier: DOID:9953
Synonyms: acute B and T cell leukemia; acute biphenotypic leukemias; acute lymphocytic leukemia, B and T cell; B and T cell acute lymphoblastic leukemia; B- and T-cell mixed leukemia; Hybrid Acute Leukemia
Parent terms: is a T-cell non-Hodgkin lymphoma; is a acute leukemia
Evidence codes: IEA electronic annotation

Associated genes (1):
- gpp (grappa): implicated via orthology, IEA based on DOT1L (Hsa)
